19731222-Table4
Homo sapiens, Harmonizome dataset GeneSigDB Published Gene Signatures

Study: PMID:19731222
Link: http://genesigdb.org/genesigdb/signaturedetail.jsp?signatureId=19731222-Table4
Set type: PubMedID
Association: gene-PubMedID associations by PubMedID of publication reporting gene signature
Measurement: association by data aggregation

Genes (10):
ADD1, BTD, CLDN6, F2, F8, HLA-DRB4, LTF, MAS1, TTN, VASH1
